Organism: Homo sapiens
Source: Harmonizome dataset Pathway Commons Protein-Protein Interactions
Set type: interacting protein
Association: protein-protein associations from low-throughput or high-throughput protein-protein interaction data
Measurement: association by data aggregation

Genes (8):
- CRK (CRK proto-oncogene, adaptor protein)
- ELAVL1 (ELAV like RNA binding protein 1)
- GRB2 (growth factor receptor bound protein 2)
- NCK1 (NCK adaptor protein 1)
- PIK3R1 (phosphoinositide-3-kinase regulatory subunit 1)
- PLCG1 (phospholipase C gamma 1)
- SRC (SRC proto-oncogene, non-receptor tyrosine kinase)
- UBC (ubiquitin C)

Gene list: PHACTR2
phosphatase and actin regulator 2.  (NCBI Entrez Gene Database, 9749)
Link: http://www.ncbi.nlm.nih.gov/gene/9749
